# gpc6

Organism: Homo sapiens
Source: Harmonizome dataset GeneRIF Biological Term Annotations
Set type: biological term
Association: gene-biological term associations from literature-supported statements describing functions of genes
Measurement: association by literature curation

glypican 6. The glypicans comprise a family of glycosylphosphatidylinositol-anchored heparan sulfate proteoglycans, and they have been implicated in the control of cell growth and cell division. The glypican encoded by this gene is a putative cell surface coreceptor for growth factors, extracellular matrix proteins, proteases and anti-proteases. [provided by RefSeq, Jan 2009] (NCBI Entrez Gene Database, 10082)

Genes (3):
- WNT5A (Wnt family member 5A)
- GPC6 (glypican 6)
- PKNOX2 (PBX/knotted 1 homeobox 2)
